# WAS (WASP actin nucleation promoting factor)

Organism: Homo sapiens
Source: ChIP-Atlas target genes
Method: ChIP-seq peaks within 1 kb of the transcription start site, averaged over public experiments; at most 1,000 genes are listed

Genes ranked by mean peak score (1000):
SKI, FAF2, BRSK2, TMEM80, DEAF1, U2AF2, CHKB, PIK3R2, UBE2M, ZHX3, DUX4, ENHO, MARK2, NBPF1, THEM6, SRPRB, FARP2, RGPD3, SHTN1, SCARB1, C1QTNF6, ARHGAP39, FANK1, SLX1B, SLX1A,
BOLA2, NOMO3, DTX2, BOLA2-SMG1P6, ANKRD36C, FCHSD2, MAST2, RABEP2, NOMO1, GTF2IRD2B, RPS19, EIF4G3, CHAMP1, PDXDC1, LRRC37A3, H2AZ2, PIWIL1, NOMO2, ZNF124, BMF, ARHGEF5, H2AX, ZNF596, RAB33B, ZNF22,
TERF2, PEX7, ITGAV, CCZ1, MARCHF6, ACTN4, PRPF19, PHF11, TPD52, NUDT4, ANKRD36B, THOC3, NAXD, CCZ1B, TOP6BL, NLRX1, ZNF76, MTA2, CPOX, ARHGEF35, STK4, LRPPRC, SPATS2, RWDD1, ADAR,
UBAC1, DOCK2, KRTAP2-1, CD164, RRM2, GLRX2, KRTAP2-4, IFIH1, GCA, DEDD, CLYBL, CKAP5, TJP2, SRSF4, RMI2, PHC1, RB1, KHK, SSRP1, IBA57, BMP2K, TP53RK, TMEM50B, GINS2, COPRS,
CDCA4, HINT2, TPP2, C11orf24, VPS36, UROS, POTEH, HMGB2, BCCIP, CSTB, VWA8, NUDT4B, RNF139, MYBL2, CDCA7, SMNDC1, GGA2, FXN, CARS2, MMD, TARBP1, DCXR, NOTCH2NLA, KIF27, MAP3K2,
KDM3B, ETS1, DNAJC25-GNG10, DNAJC25, ACBD3, ERGIC1, MAP3K8, KHDC1, EPS15, HERC2, FDX1, TOLLIP, OAF, NOTCH2NLB, B4GALT1, TAF10, TDRD7, ITGB8, RASSF5, KLHL32, C5orf24, NOCT, DGKH, RIMS3, SLBP,
ZNF384, KRTAP2-3, EMB, MFSD6, AKAP11, SLC20A1, SECISBP2, PPP6R3, RNF220, TNRC6B, E2F8, DYNC1LI1, AGK, SUV39H2, CHMP7, CLASP2, ZYG11B, SCYL2, PTBP1, LIX1L, DEPDC4, RPL21, GSK3A, CASTOR2, NTAN1,
TBC1D5, PHF20, PBRM1, NAA25, MTCH1, GNL3, ANXA4, AAK1, SFXN1, ANKFY1, COQ2, CMTR1, CLN5, SMAD5, MCMBP, YBX3, TACC1, POTEJ, TM7SF3, ST3GAL3, RBAK-RBAKDN, RBAK, KMT2A, GGACT, SMYD4,
SCAI, RPA1, JPT1, NDFIP2, ITSN2, PFN4, JHY, FAM241A, FAM228B, DONSON, DHRS12, COLGALT1, ACACA, SIMC1, KIF3A, PCK2, OTULIN, NRL, NFRKB, KRIT1, ANKIB1, IGF2R, ME2, BLTP3B, LOC100289561,
NFKBIZ, MAP3K14, TGFBRAP1, SQLE, SFR1, CLIP4, SPDYE14, SPDYE10, TOPBP1, TF, PGLS, PDHB, NAE1, ELK4, CDKL1, VPS26C, SCAP, COXFA4, LRRC36, KCTD19, HYLS1, E2F2, DST, BEND6, TRIM65,
TRAP1, TBC1D14, NRBP1, GLDC, UCHL3, TMED8, SAMD15, NFATC3, COMMD6, UBE2V1, TPST2, ERLIN1, EID2, DHRS4L2, WDR87, SLC66A1, SIPA1L3, SCYL1, RPS2, OTUD3, HNRNPD, HERPUD2, AKR7A2, TSTD2, SLC35A5,
NCBP1, EFCAB13, DNMBP, ATG3, NOM1, INPP1, IL15RA, TCP11L1, SLX4, NDUFV3, CGN, TET2, SMAD4, NUB1, CTBS, BAG2, ZNF574, FNDC3B, COL19A1, CHRNA5, ATRN, ZNF438, KLHL2, ABRAXAS1, TADA2A,
RDH14, PSMD3, NREP, INO80D, COQ9, CIAPIN1, RRAS2, MTHFD2L, FKBP1A, RICTOR, PPP1R35, GOLGA5, COQ10A, TMCO4, NCOA7, KIF1B, CSRNP2, CLUL1, ANKAR, TMEM106B, SLC25A40, PLEKHG4, LAMP1, ELAVL1, DBF4,
STAU1, RNF115, RABL2B, POLR3C, LRBA, GPCPD1, DYNC2I1, ANXA5, SCO1, CREB3L1, ARHGEF7, ADPRM, TMEM92, RAB22A, AMZ2, ZNF333, ZNF212, UBE2D3, TIRAP, PIP5K1B, PDIA6, FBXO21, DENND3, CISD2, CEP68,
AATF, TES, SERHL2, SEMA4B, R3HDM2, PRRG4, PPIF, FILIP1L, FBXO5, EML4, DPY19L3, CLTB, PTBP3, HIPK1, H2BC12, H2AC12, BFSP1, VAMP3, TUT7, THAP9, SEC31A, MGLL, ZNF84, YWHAH, TTC21A,
PAM, GORASP1, CCDC138, WDR43, RASA2, RABIF, MT2A, LRP12, GCLM, CCSER2, AMACR, ZNF195, SPTLC2, SLC35B2, PLCG1, MIOS, SOD1, MAPK14, IDH3A, GORASP2, FDFT1, EFR3A, ACO1, TMPO, RELT,
RALGAPA1, PTPDC1, PRDM2, KLHL25, TDP1, MKI67, ENTPD4, TAF5, SLC39A10, REPS1, MOV10, SLC71A1, AACS, TMOD3, TEX261, STX6, RAB11B, ALDH18A1, SPIDR, SEC24B, SAC3D1, NSFL1C, STK17B, LSM6, KANSL1L,
EXT2, YBEY, VDAC3, TMEM71, DYNLT2B, PHF20L1, NEDD4, MCU, MCM3AP, MAN2B2, SANBR, PLA2G12A, LYN, GMDS, DGAT2, BOLA3, UBXN2A, SPTAN1, SNX19, PTPN20, POMZP3, EIF4H, EDC4, CISD3, CHST14,
CCDC102A, C2CD2L, ZDHHC7, TFDP1, SIK3, SAXO1, RRP7A, RRAGA, RAB4A, NIBAN1, KCTD6, FBXO10, ARHGEF3, ANO10, ZNFX1, TRAF5, SGK3, PUF60, NABP1, MSANTD2, TXNDC11, SENP8, SDHAF2, MYO9A, DEPDC1B,
CPSF7, AKAP5, CDHR1, ANKRD40, TRPM7, PRKAR1A, PLBD1, MIER1, MALT1, DENND6A, ZNF318, SPDYA, SLC36A4, RIMKLA, RIC8A, RCSD1, PRMT3, HIC2, CYTH3, BET1L, SLC30A5, SLC71A3P, KANSL1, TMEM117, STX2,
NCOA6, EZH2, ECE1, CKAP2, ZNF713, ZNF248, SEPTIN8, RUVBL1, POFUT1, PLAGL2, EEFSEC, CBX3, ZNF783, ZDHHC17, SUPT20H, SLTM, KATNBL1, GSN, GNG7, CARM1, VRK2, TSPAN3, TSPAN10, TOP2B, SRSF2,
SCYL3, PLEKHA8, NPLOC4, NDUFA10, MFSD11, INKA2, FBXO30, CNNM4, CELF1, PURB, PPP1CB, MPPE1, LOC100287896, LIPT2, GSR, AUH, ABCC6, UBE2L3, CNOT12, NPY4R, LIMK2, FRG1, CSK, PRMT2IP, UBFD1,
SLC7A5, PGM1, PFDN4, NFIB, KHDRBS3, KDM3A, JAK2, GGA1, EARS2, ARGLU1, ADSS2, RUBCN, RCL1, IL1RAP, CTSO, CPSF6, ARL2BP, ZNF706, TMEM183A, SWAP70, SEC61A1, RBM17, PIGX, NDUFV2, LRRC8A,
KYAT1, JMJD1C, FAM86B2, CFLAR, CEP19, CC2D1A, BRME1, SESN1, MCAT, ITSN1, IQGAP1, FAM117A, CRYZL1, AMDHD2, ACBD6, SHOC2, OSBP, IL4R, EHD4, DOCK10, BPTF, BBIP1, TMEM120B, TICAM2, SARAF,
SACS, RBBP6, RAD54L2, RAB5IF, MTMR10, GALC, DSG2, AFF1, VAPB, PRRC2A, PARP16, NGLY1, NDE1, MTHFS, EXOC5, ERI3, CARNMT1, AP5M1, WTAP, SOD2, RBM33, PLAGL1, GFPT1, FERMT2, DESI2,
VPS37C, VCP, RCC1, LAMTOR3, GADD45GIP1, FBXW8, BRD7, ACYP2, ACOT2, ZMAT3, PIP4P1, PARM1, NCAPH, N4BP2L1, MIA3, LGALS3, HNRNPF, DIP2A, CIB2, CD109, CCNE1, TRAPPC3, TAF4B, STIP1, PRXL2B,
PAXIP1, MAP7D1, LMBR1, KLHL26, GPN3, FMNL3, FAM216A, DNAL4, CEP72, CDK14, ANK2, SLC19A2, RAB14, HDAC5, GNA13, GCN1, FTH1, EXOC6, VPS26A, TPRG1L, SMCHD1, SERP1, RHBDF2, PRDM4, MBOAT2,
LEMD2, HPS3, HORMAD2, GATM, EIF2A, SUCO, SMC4, SCARB2, PAQR3, OCIAD2, MRPS24, METTL21A, MAPRE3, FBXO42, FAM47E, DERA, CTSH, USF1, UBE2J2, TMCC1, PPP2R5A, PAQR8, FANCE, CPT2, CDC42EP3,
CD38, ATP6V1B2, TMEM268, ST7, PIK3CD, ITM2B, CCNG2, THAP3, SLC17A5, RNF24, MOB1B, KLHL23, KIF23, KDM1A, KANK1, HDLBP, GPR180, EPHX1, DCTD, CNP, CASP3, ACTR10, XPC, VPS26B, RPAP3,
RALBP1, NCAPD3, MREG, LSM3, LRRC42, IFT25, HNRNPR, GOLM1, DDX20, CYSTM1, CCNDBP1, ARL5A, WDR1, VEZF1, TMEM248, TMEM123, SRXN1, REEP3, PARK7, IDH2, FUBP3, FOCAD, EIF2AK1, E2F7, DPP4,
ATP13A1, ASPH, DYNLT2, SLC27A1, RBMXL1, TRAPPC14, KYAT3, GXYLT1, ERMARD, ERAP1, CLN6, TATDN2, SPEN, SIAH1, SFPQ, REL, OTUB1, NAA20, MPND, DTWD2, CORO1A, ARHGEF12, THAP1, RHEB, RCN1,
PPP4R3A, HACE1, GSDME, GRPEL1, ATP11A, USP28, POMK, OLA1, MCL1, MAD2L2, KIF13B, FAM219A, DNAJB6, DNAI1, TPCN1, SOS2, SIRT1, SELENOS, NECTIN1, MAPK8, IRF1, DRC10, HNRNPH1, HFM1, CSF1,
ARRDC3, ARFGEF2, ZDHHC16, ZCCHC3, SLC41A3, RCN2, LRP11, EXOSC1, CDT1, BMAL1, ZNF697, ZC3H14, UBE3C, TZMP1, SLC25A15, RALA, PANX1, MTHFD1L, MRTFA, LRRC32, KLF5, FZD3, CLTA, CFDP1, ACTR2,
ZFYVE9, SRI, SPAG9, SH3BP5, RMND5B, PURA, NIFK, NFKB1, NAA16, MTRF1, EIF1AD, CHMP5, CEP78, BANF1, BAG1, XPO4, UBN2, TRAPPC2L, SNX8, SIDT1, RNF216, RBM15B, POLR2D, PM20D2, NAPEPLD,
HMGN1, GALNS, FAM3C, DENND1A, CHD6, ZNF771, SLC38A12, RESF1, PRKACB, PDSS1, PDE5A, PCBP4, P4HTM, NCK2, NAT9, LRRC20, FMNL1, FEZ2, DMWD, CD47, YPEL1, TAS1R1, TARS3, NOL9, HNF4G,
GDPGP1, FIGNL1, CIB1, CCNL1, ZNF280D, TRIM13, SNX25, ROCK2, RC3H2, MAST3, LYPLA1, IL12RB1, GRAMD1B, EML5, DTD1, AP3M2, ANKS6, TOR1B, SREBF2, SOCS5, SLC16A1, RAD23B, WDR17, TMEM237, SMAGP,
RASGEF1B, PLCB1, CYRIA, SERGEF, SEMA4F, RHNO1, PITPNA, PHF1, NEK7, MTG1, MLEC, MAML1, KIAA0513, ICE1, HTR7, GNPNAT1, FOXM1, CHID1, C1GALT1, ARAP2, AMMECR1L, ZNF396, TTLL11, SMC3, SLC49A4,
SIRT5, SERPINE2, MRTFB, LPIN1, FBXW2, DPH6, CYFIP2, ASNS, ZNF264, UNC119, SUSD5, SFT2D3, RHOB, PTP4A2, PAIP1, OXSR1, OSGIN2, FAM167A, ARHGAP17, APBB2, YWHAQ, TMEM179B, SZT2, STK17A, SMARCA5,
OPTN, MED8, H3C15, H3C14, CLUH, CCDC3, C7orf25, PROSER1, PPP5D1P, NT5C2, NHLRC3, NHSL3, HEG1, CALM3, BIRC6, ANKRD36, ACAA1, ZDHHC21, XPO6, TM2D3, STAT1, RALGAPA2, MRPS5, MICAL2, MAP2K1,
KIAA2013, HACD2, FNBP4, DENND2D, CRH, ADI1, ZNF341, SLC4A8, SLC25A12, SLC15A4, RDX, R3HCC1, PSMD2, P2RX5, MYL12B, MSL2, MAP3K5, MAFF, GDI2, GALNT6, DNPEP, CORO7-PAM16, CORO7, CERS3, ZFP69B
